Organism: Homo sapiens
Source: Harmonizome
Sets of proteins targeted by drugs by manual literature curation

Chloropyramine: HRH1
CTS-21166: BACE1
INCB9471: CCR5
N4-(N,N-DIPHENYLCARBAMOYL)-AMINOGUANIDINE: F2
Aciclovir: SLC10A2, SLC22A1, SLC22A6, SLC22A8, SLC47A1, SLC47A2
2-deoxyglucose: SLC2A1
Reboxetine: ABCB1, CYP2D6, CYP3A4, SLC6A2
AM103: ALOX5AP
(9BETA,11ALPHA,13ALPHA,14BETA,17ALPHA)-11-(METHOXYMETHYL)ESTRA-1(10),2,4-TRIENE-3,17-DIOL: ESR1, NCOA2
(1S)-2-[(2S,5R)-2-(AMINOMETHYL)-5-ETHYNYLPYRROLIDIN-1-YL]-1-CYCLOPENTYL-2-OXOETHANAMINE: DPP4
  A N-acylpyrrolidine that has formula C14H23N3O. (Chemical Entities of Biological Interest Ontology, CHEBI_40697)
Phosphonoacetohydroxamic Acid: ENO3
  The hydroxamate of phosphonoacetic acid. (Chemical Entities of Biological Interest Ontology, CHEBI_44692)
NRP409: CRYM, SERPINA7, THRA, TTR
IDD552: AKR1B1
(2Z)-N-(3-chloro-2'-methoxybiphenyl-4-yl)-2-cyano-3-hydroxybut-2-enamide: DHODH
1-Proponol: LYZ
Rocuronium: CHRM2, CHRNA2, HTR3A, SLC22A1, SLCO1A2
  A 5alpha-androstane compound having 3alpha-hydroxy-, 17beta-acetoxy-, 2beta-morpholino- and 16beta-N-allyllyrrolidinium substituents. (Chemical Entities of Biological Interest Ontology, CHEBI_8884)
ISA247: PPP3R1, PPP3R2
6-Chloropurine Riboside, 5'-Monophosphate: IMPDH1, IMPDH2
Compound 19: ESR1, PTPN1
ACP-103: DRD2, HTR2A
Fenretinide: RBP4
ZEN-012: TOP2A, TOP2B, TUBB, TUBB1, TUBB3
OPC-51803: AVPR2
N-{[(2S,3S)-3-(ETHOXYCARBONYL)OXIRAN-2-YL]CARBONYL}-L-ISOLEUCINE: CTSB
Monoisopropylphosphorylserine: ACHE, PRSS1, PRSS2
Propafenone: KCNH2, SCN5A
  An aromatic ketone that is 3-(propylamino)propane-1,2-diol in which the hydrogen of the primary hydroxy group is replaced by a 2-(3-phenylpropanoyl)phenyl group. It is a class 1C antiarrhythmic drug with local anesthetic effects, and is used as the hydrochloride salt in the management of supraventricular and ventricular arrhythmias. (Chemical Entities of Biological Interest Ontology, CHEBI_63619)
Mometasone: CYP2C8, NR3C1
  A chlorinated steroid that has formula C22H28Cl2O4. (Chemical Entities of Biological Interest Ontology, CHEBI_6970)
Cephaloglycin: SLC22A5
(2R)-4,4-dihydroxy-5-nitro-2-(phenylmethyl)pentanoic acid: CPA1
Cefepime: SLC15A1, SLC15A2, SLC22A5
  A cephalosporin bearing (1-methylpyrrolidinium-1-yl)methyl and (2Z)-2-(2-amino-1,3-thiazol-4-yl)-2-(methoxyimino)acetamido groups at positions 3 and 7, respectively, of the cephem skeleton. (Chemical Entities of Biological Interest Ontology, CHEBI_478164)

Collection: DrugBank Drug Targets
